Organism: Homo sapiens
Source: Harmonizome dataset COMPARTMENTS Curated Protein Localization Evidence Scores
Set type: cellular component
Association: protein-cellular component associations by integrating evidence from manual literature curation
Measurement: association by literature curation

Genes (1205):
SPPL3, CHST2, CHST5, CHST4, CHST6, IGF2R, B3GAT3, B3GAT2, B3GAT1, SPG21, ENTPD6, GCNT1, GCNT2, GGA1, TMEM165, RAB33B, SMPD3, PPT1, ADAM10, PCSK9, PCSK7, ATP7A, MPHOSPH9, CLINT1, KCNA5,
OPTN, GPR143, WWOX, RAB6A, RAB6B, DAOA, GPHRB, GPHRA, MOB4, RAB27B, CALCOCO2, AP1S1, FUT2, LYN, USP6NL, B4GALNT1, CHST12, PLD1, HACE1, ARL1, ARL3, ABCB6, GOLGB1, HERC1, ARFRP1,
OBSL1, KLK11, BPNT2, VPS53, VTI1A, VTI1B, ZDHHC21, MAPK3, MAPK1, RASGRP1, NEDD9, RAB29, SLC35C1, TMBIM4, ENTPD4, PSKH1, TMED7, TMED3, TMED2, TMED1, TMED9, FAM20B, ST6GAL1, LARGE1, ACO1,
ITM2B, LEPROT, LAPTM4A, SYNE1, CAMKMT, GRB14, CERKL, ATP2C1, MAN1A1, MAN1A2, RAP1GAP, DENND4B, APP, CLIC5, AP2A1, MPIG6B, ASAP2, ARHGAP21, ABCG1, PLSCR1, LDLR, RND3, DUSP26, CABP2, CABP1,
NDFIP2, CAV2, CAV1, LMTK2, HIP1, B4GALT1, B4GALT3, B4GALT2, B4GALT5, B4GALT4, B4GALT7, CSPG5, ARFGEF1, ARFGEF2, RAB39B, PDCD10, PRNP, TMEM59, VAPB, PMEPA1, QSOX1, AGRP, USO1, TBC1D20, GPER1,
ARHGEF2, PAQR3, PIK3C2A, LST1, AP1S2, AP1S3, FUT7, FUT6, FUT5, FUT4, FUT3, FUT1, FUT9, FUT8, MGAT1, MGAT2, MGAT3, MGAT5, GNPTAB, USP32, USP33, RHBDF1, VCAM1, UBIAD1, NOS3,
XYLT1, TRPM4, TICAM2, FES, DLG1, MSLN, INPP5B, CLN5, CLN3, HRAS, SGMS2, SGMS1, CREB3, GALNT1, PSEN1, COPB1, COPB2, POFUT2, SNX17, P3H2, CLASP2, CLASP1, DBI, AP3S1, PLCE1,
GALT, TSC2, NCS1, GRM6, TMED10, POFUT3, C6orf89, GOPC, STEAP2, STEAP4, WHAMM, ABCA7, GORASP2, FNDC3A, SURF4, MAP2K2, MAP2K1, SCAP, MINK1, GOLIM4, SPPL2A, SPPL2B, AFTPH, ATP1A3, CLCN3,
CEP57, RASSF9, B3GNT1, YIF1A, RHO, NMNAT2, SLC35B2, SLC35B4, PMEL, COPZ1, COPZ2, DYNC2H1, STX6, COPG2, PLK3, ATP8B2, ATP8B1, ATP8B4, HEPACAM2, GCC2, CSNK1D, SREBF2, SREBF1, KCNIP3, RAB21,
RAB26, RABGAP1L, FBXW8, YKT6, B3GALNT1, B3GALT4, B3GALT5, B3GALT6, PARM1, FGFR2, BIRC7, SLC26A11, ARSL, VRK1, PSENEN, LITAF, MACF1, KCNJ6, AP1M2, AP1M1, MARCHF4, MARCHF9, CLSTN2, TMF1, ATP8A2,
ATP8A1, ATXN2, QPCTL, TNKS, ZDHHC7, RTN3, BACE1, BACE2, RAB10, RAB14, RAB1A, LMAN2L, SCOC, OSBP, DIPK2A, SYBU, SLC16A13, CD1E, LMAN1, A4GALT, ZFYVE1, CCDC88A, HTT, EGFR, YES1,
NECAB3, NAA60, NCALD, GOLGA2, GOLGA3, GOLGA4, GOLGA5, ENPP7, DNM1L, AKAP9, CDK5RAP2, PITPNM1, ZDHHC17, ICA1, AP1B1, RAB43, IL15RA, APC2, ARAP1, DHCR24, PRKN, TNFRSF1A, PDE9A, BICD2, BICD1,
SLC50A1, ARF3, ARF1, ARF4, CUL7, CUL3, CERT1, MAPKAP1, SCYL3, SCYL1, RER1, B4GALT6, DYM, FKRP, ESR1, COG8, COG3, COG2, COG1, COG7, COG6, COG5, COG4, MYOC, MYO6,
STK26, STK24, FURIN, CLSTN3, GOLPH3, SORL1, VPS54, ST3GAL3, ST3GAL1, ST3GAL5, ST3GAL4, HID1, ARFIP1, TRIP10, RNF144A, TMEM115, SLC35A1, SLC35A2, MYO18A, DYNAP, STRN3, KDR, GPSM1, MLANA, PICALM,
ABO, SCAMP5, AP1G1, AP1G2, RAB36, RAB30, CEP83, TAPBP, ACSL3, NEDD4, CSGALNACT2, CSGALNACT1, RGP1, SRGN, STX16, RIC3, RIC1, ACER2, ACER3, ZG16, MAN1C1, GORAB, YIPF5, PI4KB, GBP2,
GBP1, APH1A, CHST9, CHST1, CHST3, CHST7, FBXL14, HLA-DQB1, HLA-DQB3, HLA-DQB2, GCNT4, GCNT3, LPCAT2, LPCAT1, GGA2, PSMB3, STS, SMPD4, WNT3, WNT1, WNT6, WNT4, OPALIN, PCSK6, PCSK5,
ATP7B, CDC42EP1, ZDHHC3, ASXL2, HLA-B, HLA-A, HLA-G, HLA-F, GLIPR2, TYR, NOTCH4, NOTCH1, NOTCH2, NOTCH3, POC1B, GPC1, GPC2, GPC3, GPC4, GPC5, GPC6, CALU, CHPF, TRIM5, DCN,
ARCN1, DEFA1B, STIP1, PWP1, PDGFC, TPTE2, UBAC1, RHBDD2, SI, DEFA6, DEFA5, DEFA4, DEFA3, DEFA1, PROS1, HS6ST1, HS6ST2, CHST11, CHST10, CHST13, CHST15, CHST14, RUSC1, PTHLH, PIDD1,
EXT2, EXT1, MAML2, TEAD1, HLA-DQA1, HLA-DQA2, PPHLN1, TRAPPC4, MUC7, MUC4, LRRK2, SNCB, DSE, CHSY3, CHSY1, SEC14L1, IL15, ZDHHC22, SOD3, MUC19, MUC17, MUC16, MUC15, MUC13, MUC12,
SYAP1, WNT7A, WNT7B, MUCL1, PHF7, PREB, TMBIM1, GLG1, NOSIP, DDI2, RFC1, FASN, FAM20C, F2RL1, MTPAP, HSPG2, DEFB4A, ITM2C, ZNF622, PDXDC1, HOOK3, KLF5, NMT2, IER3IP1, CNKSR2,
PDE2A, SCFD1, GOLM2, KCNS3, ZFPL1, HDAC5, SRCAP, ATP2C2, CTLA4, MAN2A2, MAN2A1, RGS19, B2M, GOLPH3L, F10, KERA, OCRL, SULF1, ATP6V0A1, LLGL1, GAL3ST1, KRT2, TFAP2A, GLB1, HS3ST3A1,
APOB, ACBD3, NGF, UNC93B1, PITPNB, HS3ST6, HS3ST5, HS3ST2, HS3ST1, ZP3, ZP2, MANEA, CPE, CPQ, OMD, LIG1, CSPG4, TAF7, WDR77, AGRN, TRIM23, F2R, NTSR1, ASH1L, PICK1,
PTGDS, HLA-C, HLA-E, IPO5, RAB8B, RAB8A, STARD9, GXYLT1, ATL1, HS3ST3B1, VAC14, EPN2, GALNT14, GALNT15, GALNT12, GALNT13, GALNT10, GALNT11, NCAM1, MAPK8IP3, SEC31A, PDGFA, PDGFB, PDGFD, DSEL,
SAR1B, SYTL2, TJAP1, ARRB1, SYNRG, ACAN, AP4M1, TGM4, SLC38A10, MMP14, MMP16, MMP11, WNT5B, WNT5A, KLHL20, GALNT8, GALNT9, GALNT5, GALNT6, GALNT7, GALNT2, GALNT3, PSEN2, KIF1C, MAP4K2,
DPY30, AP3S2, SEC16A, ESD, ST8SIA6, ST8SIA4, ST8SIA2, SDC1, SDC2, SDC3, SDC4, SGCE, ANK3, CARD19, SH3GL2, TENM2, TENM1, CHPT1, GORASP1, UGCG, XPA, TMC6, TMC8, HLA-DPA1, SLC39A13,
SLC39A14, EVI5, TERF2, PIKFYVE, CORO7, B3GNT4, B3GNT5, B3GNT6, B3GNT7, B3GNT3, B3GNT8, HLA-DRB3, HLA-DRB1, HLA-DRB4, HLA-DRB5, MUC20, MUC21, LARP7, SLC35B3, RPGR, SEC24D, SEC24A, SEC24C, SEC24B, RUVBL1,
LUM, STX5, GNPTG, COPG1, GTPBP4, TIPIN, PFDN2, PDE4DIP, F2, F9, GCC1, PKN3, GLIS3, PARP10, RAB2A, RAB20, CD74, BET1, MBTPS2, MBTPS1, ASCC3, TACC2, KIF20A, ATF6, SDF4,
MDFIC, F7, INS, BHLHE40, BSG, CA4, AVPR2, HAUS2, UNC45A, OGN, TGFB1, VAMP4, VAMP7, SEC13, GOSR2, PGAP2, WLS, C1GALT1C1, FANCD2, SLC30A5, SLC30A7, SLC30A6, SLC30A1, HLA-DPB1, RAF1,
DRAM2, FKTN, AP3D1, TTN, IL17RD, MUC5B, CCN2, FAM3C, OSBPL9, GLCE, DUSP10, PKMYT1, SART1, UST, EBAG9, SPRY4, GBF1, AKT3, HYAL2, UNC13B, CNTNAP2, BLZF1, ZDHHC2, ZDHHC4, ZDHHC9,
ZDHHC8, WNT3A, RAB1B, SLC35G2, GAK, NDST1, NDST2, MUC2, MUC1, MUC6, PRELP, TXNDC8, PLIN3, PLAGL1, H1-0, INPPL1, LMAN2, PASK, GLYR1, ARFGAP2, FGD5, FGD4, FGD6, FGD1, FGD3,
FGD2, LAX1, ARID3A, KDELR2, BTN3A3, GRHL1, WIPI1, PKDCC, DEFB103B, DEFB103A, TGOLN2, CRTC1, MALL, GOLGA1, GOLGA7, DNM2, SACM1L, SLC33A1, GJA1, NDRG2, CRYZ, SORT1, GOSR1, NCSTN, VPS41,
ST8SIA3, GASK1B, ZDHHC15, ZDHHC13, ZDHHC12, ZDHHC18, NCAN, E2F3, ARFGAP3, ARFGAP1, SECTM1, SLC35D2, CDC6, PEX5, ACHE, RRAGA, RRAGB, DEFB1, FIG4, TRIM68, CSDE1, RAB11FIP5, CD44, PAK4, GAS6,
GKAP1, CHPF2, MMGT1, CD79B, CXCL14, GLA, HLA-DRA, PPIL2, CCDC91, SETDB1, TLR3, TLR7, TLR8, TLR9, SLC9A7, SLC9A8, EAPP, GABARAPL2, CRACR2A, ATP2B3, ID1, ST3GAL2, ST3GAL6, ADI1, SH3D19,
AP3B1, AP3B2, NUCB2, ARPC2, TRIP11, MSH6, MUC3A, COPA, COPE, SLC35A3, LAMTOR1, TAF11, HS2ST1, KAT6A, BST2, SERPINA1, SCAMP2, GOLM1, RAB34, TMEM43, PROZ, PROC, SNAPIN, GGTA1P, AP1AR,
SLC1A5, FMOD, STX10, ESCO2, BCAN, MGAT4A, MGAT4C, MGAT4B, PLEKHA3, ZC3HAV1, CAPN2, C1GALT1, OPRM1, ST6GALNAC4, ST6GALNAC2, YIPF3, YIPF4, PI4KA, BGN, BET1L, VCAN, CHST8, ERGIC2, ERGIC3, ERGIC1,
TRAPPC6A, TRAPPC6B, GALNTL6, GCNT7, GCNT2P1, GOLGA8H, GOLGA8A, GOLGA8B, PCSK1, SPATA16, GDI1, KLHL12, AKR7A2, CDIPT, DYNLT1, TNKS2, ROCK1, KBTBD8, MAP6, TRAPPC9, TRAPPC8, TRAPPC1, TRAPPC2, TRAPPC5, RNF122,
MTUS1, SH3GLB1, HCK, DDHD2, TMEM130, SLC35H1, RABAC1, ST6GAL2, FIBIN, IRGM, TMED5, ELAPOR1, WDR44, PRKD2, JAKMIP3, JAKMIP2, PTGES2, VPS52, TBC1D14, AP3M1, AP3M2, RESP18, TRAPPC11, TRAPPC10, CERS1,
SYN1, RSAD2, TMEM132A, SULF2, GAL3ST3, GAL3ST2, GAL3ST4, APBA1, ECE2, CAV3, HS3ST4, SVIP, GBA2, MTOR, GOLT1B, GOLT1A, SEC22B, FZD5, FZD8, NSG2, MGAT5B, TRAPPC2L, CBFA2T3, AP4E1, XYLT2,
GALNT16, GALNT18, SAR1A, NDFIP1, CIB1, NSG1, CPTP, IFT57, NSFL1C, RHOU, GALNT17, OSBPL11, TMEM167B, TMEM167A, CAMK1G, RASIP1, GAD2, GABARAP, ABCA5, TSNAX, RETREG1, ATP1A1, CLCN5, BMP1, DBNL,
GNPNAT1, ERC1, B3GNT9, MANEAL, COQ6, SYNDIG1L, FTCD, GANAB, RAB2B, ACTL7A, SH3RF1, CANT1, B3GALNT2, PLPP3, B3GALT2, PDE3B, ARL17B, ARL17A, SLC39A7, GIMAP8, GIMAP1, PGAP3, SNX1, CLCC1, MPPE1,
CDC42, ARHGAP32, PJA2, TPST2, TPST1, NRAS, RAB12, SEC23B, NDST3, NDST4, AP4S1, RAB9A, ATP11B, DOP1B, TOM1L1, AGTRAP, GGNBP1, RNF13, SCARA3, VPS45, TMEM59L, LRBA, PTGFRN, IFT20, NAGPA,
RHOBTB3, ARF6, ARF5, DRC4, C11orf24, CBLN3, GRB2, TMCO1, GOLGA7B, SCYL2, SGSM1, PI4K2A, TLCD3B, CREB3L4, RNF24, STK25, DNMBP, GABARAPL1, CLSTN1, CAPN8, NUCB1, CDC50A, PNPLA8, VCPIP1, MMD2,
AIMP1, LARGE2, ST6GALNAC6, UXS1, CNIH1, STX11, STX12, STX18, STMN4, STMN3, STMN2, GBGT1, UBXN2B, A4GNT, TRAPPC3L, POMGNT1, PRRC1, MCFD2, ST6GALNAC3, ST6GALNAC1, SELENOM, GOLGA8J, GOLGA8G, GOLGA8F, NPC1,
CRIPTO, PLA2G5, UNC50, CASQ1, BCL9, GDI2, CALR, RAB27A, CHIC2, CTSC, NFKBIE, GOLGA8DP, NTN3, B4GALNT4, B4GALNT2, B4GALNT3, KIFC3, PLA2G12A, RFNG, EPHA4, SPEF2, LRP2, TRAPPC3, RNF128, P2RX3,
CRHR2, INPP4B, CREG2, FAM20A, SERINC5, SERINC3, GOLGA6D, GOLGA6C, GOLGA6B, GOLGA6A, CLTCL1, STK16, SPIRE1, PKD1, CUX1, CUX2, APOE, PREPL, ZP1, PLA2G4A, CYBB, CYBA, PRKG1, GOLGA8EP, FSTL3,
MFNG, SYS1, INPP5E, MMEL1, BCAP31, RP2, RAB7A, APLP1, CRELD2, AXIN1, CD36, SEC16B, SOST, ST8SIA5, ST8SIA1, FGF7, FGF3, NUMA1, POFUT4, ABCA1, RAC1, ACTR3, IGFBP6, PHEX, STC2,
GOLGA2P5, CIT, CUBN, FBXW7, PERP, B3GALT1, RAPSN, LFNG, COL26A1, CAT, ARSB, OLFM3, DENND5A, BGLAP, KCNJ2, MTTP, UMOD, PACS1, NCF1C, NCF1, SEC23A, GAL, CYP2E1, HTR5A, STING1,
SNORA29, MAPRE1, FGF22, KDELR1, CRYAB, AKAP8, ACR, CLTA, CLTC, CLTB, GNAI3, CD46, ACP3, PRKCI, PRKCE, SNCA, COP1, SLC35A4, SLC35A5, AATF, MAP6D1, SCAMP3, GOLGA8CP, SLC1A6, SLC2A4,
EMID1, MYH2, BEND5, ST6GALNAC5, MYO5A

Gene set: golgi apparatus
A compound membranous cytoplasmic organelle of eukaryotic cells, consisting of flattened, ribosome-free vesicles arranged in a more or less regular stack. The Golgi apparatus differs from the endoplasmic reticulum in often having slightly thicker membranes, appearing in sections as a characteristic shallow semicircle so that the convex side (cis or entry face) abuts the endoplasmic reticulum, secretory vesicles emerging from the concave side (trans or exit face). In vertebrate cells there is usually one such organelle, while in invertebrates and plants, where they are known usually as dictyosomes, there may be several scattered in the cytoplasm. The Golgi apparatus processes proteins produced on the ribosomes of the rough endoplasmic reticulum; such processing includes modification of the core oligosaccharides of glycoproteins, and the sorting and packaging of proteins for transport to a variety of cellular locations. Three different regions of the Golgi are now recognized both in terms of structure and function: cis, in the vicinity of the cis face, trans, in the vicinity of the trans face, and medial, lying between the cis and trans regions. (Gene Ontology, GO_0005794)
